3',5'-cyclic-AMP phosphodiesterase activity
Aspergillus nidulans FGSC A4, Gene Ontology annotations

Catalysis of the reaction: 3',5'-cyclic AMP + H2O = AMP + H+.

Identifier: GO:0004115
Synonyms: 3',5' cAMP-specific phosphodiesterase activity; 3',5'-cAMP-specific phosphodiesterase activity; 3',5'-cyclic-AMP-specific phosphodiesterase activity; adenosine 3',5'-cyclophosphate-specific phosphodiesterase activity; cAMP-specific phosphodiesterase activity; cyclic AMP-specific phosphodiesterase activity
Parent terms: is a 3',5'-cyclic-nucleotide phosphodiesterase activity
Aspect: molecular function
Evidence codes: IBA biological aspect of ancestor; IEA electronic annotation

Genes annotated directly (2):
- pdeA (3',5'-cyclic-nucleotide phosphodiesterase PDE1): enables, IBA; IEA
- pdeB (3',5'-cyclic-nucleotide phosphodiesterase PDE2): enables, IBA
